# Congenital hemihypertrophy

Organism: Homo sapiens
Source: DisGeNET, all sources
Class: Congenital Abnormality

Score 0.3 or more (4):
H19 IGF2 KCNQ1OT1 PTEN

Score 0.1 to 0.3 (11):
PIK3CA, CDKN1C, AKT1, AKT2, GNAQ, HRAS, KCNQ1, KRAS, NRAS, RNF125, H19-ICR

Score below 0.1, mostly text-mined (8):
AFP FOXF1 PITX2 SMPD1 ABCC8 VHL WT1 IH

UMLS: C0332890
